K6-linked polyubiquitin modification-dependent protein binding
Canis lupus familiaris, Gene Ontology annotations

Binding to a protein upon poly-ubiquitination formed by linkages between lysine residues at position 6 in the target protein.

Identifier: GO:0071796
Parent terms: is a polyubiquitin modification-dependent protein binding
Aspect: molecular function
Evidence codes: IEA electronic annotation

Genes annotated directly (1):
- MINDY2 (MINDY lysine 48 deubiquitinase 2): enables, IEA
